Organism: Homo sapiens
Source: Harmonizome dataset GO Biological Process Annotations 2015
Set type: biological process

Genes (2):
- GPC1 (glypican 1)
- HPSE (heparanase)

Gene set: heparan sulfate proteoglycan catabolic process
The chemical reactions and pathways resulting in the breakdown of proteoglycan containing heparan sulfate, any member of a group of glycosaminoglycans that have repeat units consisting of alternating alpha-(1->4) linked hexuronic acid and glucosamine residues, the former being a mixture of sulfated and nonsulfated D-glucuronic and L-iduronic acids, and the latter being either sulfated or acetylated on its amino group as well as sulfated on one of its hydroxyl groups. (Gene Ontology, GO_0030200)
Link: http://amigo.geneontology.org/amigo/term/GO:0030200
